Disease: Hepatitis
Species: Homo sapiens
Database: DisGeNET, curated associations
UMLS: C0019158
Class: Disease or Syndrome

Associated genes (15):
- FASLG (Fas ligand): score 0.40; CTD; 1 papers
- IFNG (interferon gamma): score 0.40; CTD; 1 papers
- ALB (albumin): score 0.36; CTD; 1 papers
- HMOX1 (heme oxygenase 1): score 0.33; CTD; 1 papers
- PARP1 (poly(ADP-ribose) polymerase 1): score 0.32; CTD; 1 papers
- CAT (catalase): score 0.32; CTD; 1 papers
- ATP7B (ATPase copper transporting beta): score 0.31; CTD; 2 papers
- F2R (coagulation factor II thrombin receptor): score 0.30; CTD; 1 papers
- GZMB (granzyme B): score 0.30; CTD; 1 papers
- INS (insulin): score 0.30; CTD; 1 papers
- ENPP2 (ectonucleotide pyrophosphatase/phosphodiesterase 2): score 0.30; CTD; 1 papers
- SPARC (secreted protein acidic and cysteine rich): score 0.30; CTD; 1 papers
- TF (transferrin): score 0.30; CTD; 1 papers
- KEAP1 (kelch like ECH associated protein 1): score 0.30; CTD; 1 papers
- GNMT (glycine N-methyltransferase): score 0.30; CTD; 1 papers
